Organism: Homo sapiens
Source: Enrichr library Rummagene signatures
Set type: gene sets mined from supplementary tables of open-access papers
Resource: https://rummagene.com/

Labelled down (37):
- AKT1 (AKT serine/threonine kinase 1)
- AURKB (aurora kinase B)
- CDC7 (cell division cycle 7)
- CDK2 (cyclin dependent kinase 2)
- CDK3 (cyclin dependent kinase 3)
- CHUK (component of inhibitor of nuclear factor kappa B kinase complex)
- CSNK2A1 (casein kinase 2 alpha 1)
- CSNK2A2 (casein kinase 2 alpha 2)
- CSNK2A3 (casein kinase 2 alpha 3)
- EGFR (epidermal growth factor receptor)
- EIF2AK2 (eukaryotic translation initiation factor 2 alpha kinase 2)
- ERBB2 (erb-b2 receptor tyrosine kinase 2)
- GSK3A (glycogen synthase kinase 3 alpha)
- GSK3B (glycogen synthase kinase 3 beta)
- IKBKB (inhibitor of nuclear factor kappa B kinase subunit beta)
- IKBKE (inhibitor of nuclear factor kappa B kinase subunit epsilon)
- INSR (insulin receptor)
- JAK2 (Janus kinase 2)
- MAP3K1 (mitogen-activated protein kinase kinase kinase 1)
- MAP3K14 (mitogen-activated protein kinase kinase kinase 14)
- MAP3K3 (mitogen-activated protein kinase kinase kinase 3)
- MAP3K7 (mitogen-activated protein kinase kinase kinase 7)
- MAP3K8 (mitogen-activated protein kinase kinase kinase 8)
- MAPK1 (mitogen-activated protein kinase 1)
- MAPK14 (mitogen-activated protein kinase 14)
- MAPK3 (mitogen-activated protein kinase 3)
- MAPK9 (mitogen-activated protein kinase 9)
- PLK1 (polo like kinase 1)
- PRKCA (protein kinase C alpha)
- PRKCB (protein kinase C beta)
- PRKCD (protein kinase C delta)
- RIPK1 (receptor interacting serine/threonine kinase 1)
- RIPK2 (receptor interacting serine/threonine kinase 2)
- RIPK3 (receptor interacting serine/threonine kinase 3)
- RPS6KA3 (ribosomal protein S6 kinase A3)
- SRPK1 (SRSF protein kinase 1)
- TBK1 (TANK binding kinase 1)

Set: PMC4153546-pone.0102466.s004.xlsx-bf-DN-KEA-Suppressed
Study: PMC4153546
